Compounds and their targets, Probes & Drugs
Organism: Homo sapiens

Thiamet G: OGA (biochemical pActivity 9.4)
Streptozocin: OGA (inhibitor)
Thiamet G: OGA (inhibitor; biochemical pActivity 7.68; cellular pActivity 7.68)
MK-8719: OGA (inhibitor; biochemical pActivity 8.1; cellular pActivity 7.28)
ceperognastat: OGA (inhibitor; biochemical pActivity 8.63)
Devimistat: OGDH (modulator)
TH5487: OGG1 (binding agent; biochemical pActivity 6.44)
TH10785: OGG1 (biochemical pActivity 6.11)
OGG1-IN-08: OGG1 (biochemical pActivity 6.3)
SU0268: OGG1 (biochemical pActivity 7.23)
BZX1: OGT (biochemical pActivity 5.0)
WAY-332468: OGT (biochemical pActivity 5.25)
OSMI-1: OGT (biochemical pActivity 5.57)
PD195429: OGT (covalent)
OSMI-4: OGT (inhibitor; biochemical pActivity 8.1; cellular pActivity 5.52)
PD194312: OGT (inhibitor; covalent)
PD194846: OGT (inhibitor; covalent)
PD195132: OGT (substrate; covalent)
OLIG2-IN-1: OLIG2 (inhibitor)
PD193111: OMPG (activator; covalent)
α-Methylfentanyl: OPCML (biochemical pActivity 9.13)
Acetyl fentanyl-13C6 (hydrochloride): OPCML (biochemical pActivity 9.71)
para-Methylfentanyl (hydrochloride): OPCML (biochemical pActivity 9.76)
TECOVIRIMAT: OPG057 (cellular pActivity 8.57)
Fmoc-anthranilic acid: OPG071 (biochemical pActivity 4.59)
PD242602: OPG071 (biochemical pActivity 5.13)
PD243355: OPG071 (biochemical pActivity 5.13)
MMV006203: OPG071 (biochemical pActivity 5.22)
PD133276: OPRD1
PD133278: OPRD1
PD150432: OPRD1
PD150434: OPRD1
PD150436: OPRD1
PD150438: OPRD1
PD150440: OPRD1
PD150441: OPRD1
HYDROMORPHONE: OPRD1 (agonist, partial agonist; biochemical pActivity 7.42; cellular pActivity 7.42); OPRK1 (agonist; biochemical pActivity 8.55; cellular pActivity 8.26); OPRM1 (biochemical pActivity 9.0)
UFP-512: OPRD1 (agonist; biochemical pActivity 10.2); OPRM1 (agonist; biochemical pActivity 8.0); OPRK1 (agonist; biochemical pActivity 6.66)
oxycodegol: OPRD1 (agonist; biochemical pActivity 5.38); OPRM1 (agonist; biochemical pActivity 6.63); OPRK1 (agonist)
bilorphin: OPRD1 (agonist; biochemical pActivity 6.72); OPRK1 (agonist; biochemical pActivity 6.11); OPRM1 (agonist; biochemical pActivity 8.96)
